N-acetyllactosaminide 3-alpha-galactosyltransferase activity
Bos taurus, Gene Ontology annotations

Catalysis of the reaction: beta-D-galactosyl-(1,4)-beta-N-acetyl-D-glucosaminyl-R + UDP-galactose = alpha-D-galactosyl-(1,3)-beta-D-galactosyl-(1,4)-beta-N-acetyl-D-glucosaminyl-R + UDP.

Identifier: GO:0047276
Synonyms: beta-galactosyl-N-acetylglucosaminylglycopeptide alpha-1,3-galactosyltransferase activity; N-acetyllactosaminide alpha-1,3-galactosyltransferase activity
Parent terms: is a UDP-galactosyltransferase activity
Aspect: molecular function
Evidence codes: EXP inferred from experiment; IEA electronic annotation

Genes annotated directly (1):
- GGTA1 (glycoprotein alpha-galactosyltransferase 1): enables, EXP PMID:11592969; EXP PMID:12011052; IEA
